MP_ABNORMAL_OVARY_TOPOLOGY
Mus musculus, MSigDB 2026.2.Mm, Mammalian Phenotype Ontology

any anomaly in the position of the ovary in relation to other structures

Exact source: MP:0020491

Members (10):
Cfap53, Foxc1, Ret, Bmp5, Mks1, Gdnf, Dlg1, Tcf21, B9d2, Gli3
